Set: Impaired Insulin Secretion
Species: Homo sapiens
Database: Harmonizome dataset DisGeNET Gene-Disease Associations
Link: https://www.disgenet.org/browser/0/1/0/C0948379
Set type: disease
Association: gene-disease associations curated from genetic association studies
Measurement: genetic association by data aggregation from genome-wide association and other genetic association studies

Genes (88):
ABCA1 ABCC8 AKT1 AKT2 ALOX5 BTC CACNA1E CAMP CAPN10 CDK8 CDKAL1 CFTR DBP DPP4 E2F1 EHMT1 ENPP1 G6PC2 G6PD GATA6 GCG GCK GIP GLP1R HHEX
HNF4A IAPP IDE IL1B IL1RN IL6 INS INSR KAT2B KCNQ1 KRT16 LDB1 LEP LGALS3 LRP1 MTNR1B MYRIP NFE2L2 NFIL3 NR1H2 PAEP PAX6 PBX1 PCSK1 PDX1
PFKM PHLPP1 PKD1 PON1 POR PREP PRL PTK2B PTPN22 RBP4 REST RIT2 SFRP4 SIDT2 SLC2A10 SLC2A11 SLC30A10 SLC30A8 SLC39A14 SLC39A5 SLC5A2 SMARCA4 SOCS2 SORCS1 SPARC
TAAR1 TARDBP TCF7 TCF7L2 TFAM TFB1M TMEM163 TPD52 UCHL1 UCP2 VDR ZGLP1 ZRANB3
